# cleft palate

Organism: Rattus norvegicus
Source: Alliance of Genome Resources disease annotations
Evidence codes: IEA electronic annotation

An orofacial cleft characterized by a fissure of the soft and/or hard palate, due to faulty fusion of the two plates of the skull that form the hard palate.

Associated genes (26):
- Acvr1 (activin A receptor type 1): implicated via orthology, IEA based on ACVR1 (Hsa)
- Capzb (capping actin protein of muscle Z-line subunit beta): implicated via orthology, IEA based on capzb (Dre)
- Cdc42 (cell division cycle 42): implicated via orthology, IEA based on Cdc42 (Mmu)
- Col11a2 (collagen type XI alpha 2 chain): implicated via orthology, IEA based on COL11A2 (Hsa)
- Col2a1 (collagen type II alpha 1 chain): implicated via orthology, IEA based on COL2A1 (Hsa)
- Colec10 (collectin subfamily member 10): implicated via orthology, IEA based on colec11 (Dre)
- Flnb (filamin B): implicated via orthology, IEA based on FLNB (Hsa)
- Gdf6 (growth differentiation factor 6): implicated via orthology, IEA based on GDF6 (Hsa)
- Golgb1 (golgin B1): implicated via orthology, IEA based on Golgb1 (Mmu)
- Hoxa2 (homeobox A2): implicated via orthology, IEA based on HOXA2 (Hsa)
- Irf6 (interferon regulatory factor 6): implicated via orthology, IEA based on IRF6 (Hsa)
- Kdm1a (lysine demethylase 1A): implicated via orthology, IEA based on KDM1A (Hsa)
- Lrrc32 (leucine rich repeat containing 32): implicated via orthology, IEA based on LRRC32 (Hsa)
- Meis2 (Meis homeobox 2): implicated via orthology, IEA based on MEIS2 (Hsa)
- Msx1 (msh homeobox 1): implicated via orthology, IEA based on MSX1 (Hsa)
- Mthfd1 (methylenetetrahydrofolate dehydrogenase, cyclohydrolase and formyltetrahydrofolate synthetase 1): implicated via orthology, IEA based on MTHFD1 (Hsa)
- Nectin1 (nectin cell adhesion molecule 1): implicated via orthology, IEA based on NECTIN1 (Hsa)
- Prmt1 (protein arginine methyltransferase 1): implicated via orthology, IEA based on Prmt1 (Mmu)
- Prmt1l1 (protein arginine methyltransferase 1 like 1): implicated via orthology, IEA based on Prmt1 (Mmu)
- Ror2 (receptor tyrosine kinase-like orphan receptor 2): implicated via orthology, IEA based on ROR2 (Hsa)
- Sdc2 (syndecan 2): implicated via orthology, IEA based on SDC2 (Hsa)
- Six2 (SIX homeobox 2): implicated via orthology, IEA based on Six2 (Mmu)
- Specc1l (sperm antigen with calponin homology and coiled-coil domains 1-like): implicated via orthology, IEA based on Specc1l (Mmu)
- Tbx22 (T-box transcription factor 22): implicated via orthology, IEA based on TBX22 (Hsa)
- Tgfbr2 (transforming growth factor, beta receptor 2): implicated via orthology, IEA based on Tgfbr2 (Mmu)
- Ufd1 (ubiquitin recognition factor in ER associated degradation 1): implicated via orthology, IEA based on UFD1 (Sce)

Further genes annotated to more specific terms (19):
Alx1, Arhgap29, Cdh1, Chuk, Ctnnd1, Foxe1, Grhl3, Mapre2, Mid1, Nedd4l, Piezo2, Ripk4, Satb2, Stac3, Tp63, Trim67, Trim9, Tubb5, Yap1

Identifier: DOID:674
Synonyms: cleft palates; CP; CPI; palatoschisis; uranostaphyloschisis
Parent terms: is a orofacial cleft; is a Jaw Abnormalities; is a Mouth Abnormalities
Child terms with annotated genes: Bamforth-Lazarus syndrome (1); popliteal pterygium syndrome (3); Van der Woude syndrome (2); Rapp-Hodgkin syndrome (1); congenital myopathy 13 (1); X-linked cleft palate with or without ankyloglossia (1); EEC syndrome (2); periventricular nodular heterotopia 7 (1); Kniest dysplasia (1); blepharocheilodontic syndrome (2); Opitz GBBB syndrome (3); frontonasal dysplasia 3 (1); ankyloblepharon-ectodermal defects-cleft lip/palate syndrome (1); isolated cleft palate (1); cleft soft palate (1); uveal coloboma-cleft lip and palate-intellectual disability (1); distal arthrogryposis type 3 (1); cleft palate, cardiac defects, and intellectual disability (1); multiple benign circumferential skin creases on limbs (2); Larsen syndrome (1)
